# regulation of GTPase activity (GO:0043087)

Organism: Danio rerio
Source: FishEnrichr library GO Biological Process 2018
Set type: genes annotated to a Gene Ontology biological process

Genes (51):
- adcyap1a (adenylate cyclase activating polypeptide 1a)
- adcyap1b (adenylate cyclase activating polypeptide 1b)
- arhgap12a (Rho GTPase activating protein 12a)
- arhgap12b (Rho GTPase activating protein 12b)
- arhgap15 (Rho GTPase activating protein 15)
- arhgap27 (Rho GTPase activating protein 27)
- arhgap27l (Rho GTPase activating protein 27, like)
- ccl19a
- ccl19b (C-C motif chemokine ligand 19b)
- ccl20a
- ccl20b (C-C motif chemokine ligand 20b)
- ccl25a (C-C motif chemokine ligand 25a)
- ccl25b (C-C motif chemokine ligand 25b)
- ccl32a
- ccl34b
- ccl35
- ccl36
- ccl38
- ccl38a
- ccl39.6 (chemokine (C-C motif) ligand 39, duplicate 6)
- ccl44 (chemokine (C-C motif) ligand 44)
- chn1 (chimerin 1)
- cxcl32b
- efna5b (ephrin A5b)
- ek1 (eph-like kinase 1)
- ephb3a (eph receptor B3a)
- LOC100002392 (chemokine CCL-C17a)
- LOC101884623
- plxna1a (plexin A1a)
- plxna1b (plexin A1b)
- plxna2 (plexin A2)
- plxna3 (plexin A3)
- plxna4 (plexin A4)
- plxnb1a (plexin b1a)
- plxnb1b (plexin b1b)
- plxnb2a.1 (plexin b2a, tandem duplicate 1)
- plxnb2b (plexin b2b)
- plxnb3 (plexin B3)
- popdc1 (popeye domain cAMP effector 1)
- rab3gap1 (RAB3 GTPase activating protein subunit 1)
- rab3gap2 (RAB3 GTPase activating protein subunit 2 (non-catalytic))
- ralbp1 (ralA binding protein 1)
- rap1gds1 (RAP1, GTP-GDP dissociation stimulator 1)
- sec13 (SEC13 homolog, nuclear pore and COPII coat complex component)
- si:ch211-127b11
- si:ch211-215c18
- si:dkey-183c2
- si:dkey-21e13
- si:dkeyp-69c1
- thy1 (Thy-1 cell surface antigen)
- xcl32a
